symbiont entry into host cell
Canis lupus familiaris, Gene Ontology annotations

The process by which a symbiont breaches the plasma membrane or cell envelope and enters the host cell. The process ends when the symbiont or its genome is released into the host cell.

Identifier: GO:0046718
Parent terms: is a symbiont entry into host; part of viral life cycle
Child terms with annotated genes: receptor-mediated endocytosis of virus by host cell (4); endocytosis involved in viral entry into host cell (6)
Aspect: biological process
Evidence codes: IEA electronic annotation

Genes annotated directly: involved in, IEA (34):
- ACE2 (angiotensin converting enzyme 2)
- AGTR1 (angiotensin II receptor type 1)
- AVP (arginine vasopressin)
- AVPR1B (arginine vasopressin receptor 1B)
- CD4 (CD4 molecule)
- CLDN1 (claudin 1)
- CLDN6 (claudin 6)
- CLDN9 (claudin 9)
- CLEC4G (C-type lectin domain family 4 member G)
- CLEC5A (C-type lectin domain containing 5A)
- DAG1 (dystroglycan 1)
- GAS6 (growth arrest specific 6)
- GRK2 (G protein-coupled receptor kinase 2)
- HAVCR1 (hepatitis A virus cellular receptor 1)
- ILF3 (interleukin enhancer binding factor 3)
- ITGAV (integrin subunit alpha V)
- LOC111093726 (uncharacterized LOC111093726)
- LRP1 (LDL receptor related protein 1)
- LRP4 (LDL receptor related protein 4)
- MYH9 (myosin heavy chain 9)
- NECTIN1 (nectin cell adhesion molecule 1)
- NECTIN3 (nectin cell adhesion molecule 3)
- NECTIN4 (nectin cell adhesion molecule 4)
- NPC1 (NPC intracellular cholesterol transporter 1)
- PLSCR1 (phospholipid scramblase 1)
- PVR (PVR cell adhesion molecule)
- SIVA1 (SIVA1 apoptosis inducing factor)
- SLAMF1 (signaling lymphocytic activation molecule family member 1)
- SLC3A2 (solute carrier family 3 member 2)
- SLC7A1 (solute carrier family 7 member 1)
- SMPD1 (sphingomyelin phosphodiesterase 1)
- VLDLR (very low density lipoprotein receptor)
- XPR1 (xenotropic and polytropic retrovirus receptor 1)
- ZNF639 (zinc finger protein 639)

Further genes annotated to more specific terms (6):
JPT2, CAV1, TPCN2, SIGLEC1, PIKFYVE, TPCN1
